Organism: Danio rerio
Source: Gene Ontology annotations
Aspect: biological process
Evidence codes: IBA biological aspect of ancestor; IEA electronic annotation; ISS sequence or structural similarity

Genes annotated directly (7):
- b3gat1a (beta-1,3-glucuronyltransferase 1 (glucuronosyltransferase P) a): involved in, IBA
- b3gat3 (beta-1,3-glucuronyltransferase 3 (glucuronosyltransferase I)): involved in, IBA
- casd1 (CAS1 domain sialic acid O acetyltransferase 1): involved in, ISS; IEA
- cs (citrate synthase): involved in, ISS; IBA
- pgghg (protein-glucosylgalactosylhydroxylysine glucosidase): involved in, IEA; IBA
- pgm5 (phosphoglucomutase 5): involved in, IEA; IBA
- siae (sialic acid acetylesterase): involved in, IBA

Genes annotated directly: involved in, IEA (102):
pygl, pygmb, hyal4, lancl2, man2a1, man2c1, pgls, gba3, gbgt1l6, si:dkey-72l14.3, spam1, gusb, gk5, man2a2, man1a2, ganc, gbe1b, si:ch211-282j22.3, zgc:113333, gbe1a, fggy, hyal2b, b4galt1, lctla, renbp,
lct, hexd, si:dkey-224e22.2, agla, chst3a, myorg, gbgt1l2, chst7, ganabb, chst2a, b4galt5, si:dkey-199f5.8, parga, man1b1b, pygb, hyal3, amy2al1, gckr, man1a1, man2b2, gaa2, galk2, si, slc3a1, pargl,
gbgt1l5, phkb, si:ch211-117c19.1, chia.6, zgc:172295, gbgt1l3, shpk, gaa, si:ch73-62b13.1, b4galt4, b4galt2, edem1, kl, adpgk2, hyal2a, gba2, lctlb, naga, ovgp1, b4galt7, chid1, slc3a2a, gbgt1l8, hkdc1, si:dkey-79p17.3,
spata20, si:ch211-226m16.2, lancl1, treh, klb, gfpt1, gla, chst2b, edem3, phka1b, si:dkey-202g17.3, b4galt3, man2b1, ydjc, h6pd, aglb, chst1, gnpda2, gpd1l, idua, hexb, edem2, man1b1a, glb1l, phka2,
ganaba, gck

Further genes annotated to more specific terms (89):
- aldob (aldolase, fructose-bisphosphate B)
- aldoca (aldolase, fructose-bisphosphate C, a)
- aldocb (aldolase, fructose-bisphosphate C, b)
- atg3 (autophagy related 3)
- becn1 (beclin 1, autophagy related)
- chst10
- chst11
- chst12a
- chst12b.3
- chst12b.4
- chst12b.5
- chst12b.6
- chst13
- chst14
- chst8
- eno1a (enolase 1a, (alpha))
- eno4 (enolase 4)
- enosf1 (enolase superfamily member 1)
- epm2a (EPM2A glucan phosphatase, laforin)
- foxo1a (forkhead box O1 a)
- fuom (fucose mutarotase)
- g6pc1a.1 (glucose-6-phosphatase catalytic subunit 1a, tandem duplicate 1)
- g6pc1a.2 (glucose-6-phosphatase catalytic subunit 1a, tandem duplicate 2)
- g6pc1b (glucose-6-phosphatase catalytic subunit 1b)
- g6pc3 (glucose-6-phosphatase catalytic subunit 3)
- g6pd (glucose-6-phosphate dehydrogenase)
- gale (UDP-galactose-4-epimerase)
- galt (galactose-1-phosphate uridylyltransferase)
- gapdh (glyceraldehyde-3-phosphate dehydrogenase)
- gapdhs (glyceraldehyde-3-phosphate dehydrogenase, spermatogenic)
- gdpd1 (glycerophosphodiester phosphodiesterase domain containing 1)
- gdpd2 (glycerophosphodiester phosphodiesterase domain containing 2)
- gdpd3b (glycerophosphodiester phosphodiesterase domain containing 3b)
- gdpd4a (glycerophosphodiester phosphodiesterase domain containing 4a)
- gdpd4b (glycerophosphodiester phosphodiesterase domain containing 4b)
- gdpd5a (glycerophosphodiester phosphodiesterase domain containing 5a)
- gdpd5b (glycerophosphodiester phosphodiesterase domain containing 5b)
- gdpgp1 (GDP-D-glucose phosphorylase 1)
- gnptab (N-acetylglucosamine-1-phosphate transferase subunits alpha and beta)
- gpcpd1 (glycerophosphocholine phosphodiesterase 1)
- gpia (glucose-6-phosphate isomerase a)
- gpib (glucose-6-phosphate isomerase b)
- gyg2 (glycogenin 2)
- gys2 (glycogen synthase 2)
- has3 (hyaluronan synthase 3)
- insb (preproinsulin b)
- insra (insulin receptor a)
- khk (ketohexokinase)
- neu3.5 (sialidase 3 (membrane sialidase), tandem duplicate 5)
- oma1 (OMA1 zinc metallopeptidase)
- otog (otogelin)
- otogl (otogelin-like)
- pcxa (pyruvate carboxylase a)
- pcxb (pyruvate carboxylase b)
- pfkla (phosphofructokinase, liver a)
- pfklb (phosphofructokinase, liver b)
- pfkmb (phosphofructokinase, muscle b)
- pfkpa (phosphofructokinase, platelet a)
- pfkpb (phosphofructokinase, platelet b)
- pgam1b (phosphoglycerate mutase 1b)
- pgp (phosphoglycolate phosphatase)
- phkg1b (phosphorylase kinase, gamma 1b (muscle))
- pkma (pyruvate kinase M1/2a)
- pkmb (pyruvate kinase M1/2b)
- pmm1 (phosphomannomutase 1)
- pomk (protein O-mannose kinase)
- ppp1r3ca (protein phosphatase 1, regulatory subunit 3Ca)
- ppp1r3cb (protein phosphatase 1, regulatory subunit 3Cb)
- rgn (regucalcin)
- si:ch211-269c21.2 (si:ch211-269c21.2)
- si:ch73-91k6.2 (si:ch73-91k6.2)
- sord (sorbitol dehydrogenase)
- st6galnac1.1 (ST6 (alpha-N-acetyl-neuraminyl-2,3-beta-galactosyl-1,3)-N-acetylgalactosaminide alpha-2,6-sialyltransferase 1, tandem duplicate 1)
- st6galnac5a (ST6 (alpha-N-acetyl-neuraminyl-2,3-beta-galactosyl-1,3)-N-acetylgalactosaminide alpha-2,6-sialyltransferase 5a)
- st6galnac5b (ST6 (alpha-N-acetyl-neuraminyl-2,3-beta-galactosyl-1,3)-N-acetylgalactosaminide alpha-2,6-sialyltransferase 5b)
- st8sia1 (ST8 alpha-N-acetyl-neuraminide alpha-2,8-sialyltransferase 1)
- st8sia5 (ST8 alpha-N-acetyl-neuraminide alpha-2,8-sialyltransferase 5)
- st8sia6 (ST8 alpha-N-acetyl-neuraminide alpha-2,8-sialyltransferase 6)
- st8sia7.1 (ST8 alpha-N-acetyl-neuraminide alpha-2,8-sialyltransferase 7.1)
- stbd1 (starch binding domain 1)
- tpi1a (triosephosphate isomerase 1a)
- tpi1b (triosephosphate isomerase 1b)
- ugl (ureidoglycolate lyase)
- ugp2a (UDP-glucose pyrophosphorylase 2a)
- ugp2b (UDP-glucose pyrophosphorylase 2b)
- uxs1 (UDP-glucuronate decarboxylase 1)
- wdr45 (WD repeat domain 45)
- wdr45b (WD repeat domain 45B)
- wipi2 (WD repeat domain, phosphoinositide interacting 2)

GO term: carbohydrate metabolic process
The chemical reactions and pathways involving carbohydrates, any of a group of organic compounds based of the general formula Cx(H2O)y.
Identifier: GO:0005975
Synonyms: carbohydrate metabolism
Parent terms: is a primary metabolic process
Child terms with annotated genes: polysaccharide metabolic process (25); monosaccharide metabolic process (43); hexitol metabolic process (1); glycerol metabolic process (10); glyoxylate cycle (1); oligosaccharide metabolic process (14); carbohydrate biosynthetic process (40); carbohydrate catabolic process (46); carbohydrate phosphorylation (3)
